GOBP_REGULATION_OF_AXON_GUIDANCE
Homo sapiens, MSigDB 2026.2.Hs, GO biological process

regulation of axon guidance

Exact source: GO:1902667

Members (10):
- YTHDF1 (YTH N6-methyladenosine RNA binding protein F1)
- KIF21A (kinesin family member 21A)
- TUBB2B (tubulin beta 2B class IIb)
- PTPRO (protein tyrosine phosphatase receptor type O)
- MYCBP2 (MYC binding protein 2)
- SLIT2 (slit guidance ligand 2)
- POU4F2 (POU class 4 homeobox 2)
- NOVA2 (NOVA alternative splicing regulator 2)
- ATOH7 (atonal bHLH transcription factor 7)
- ROBO3 (roundabout guidance receptor 3)
